Organism: Mus musculus
Source: Enrichr library MGI Mammalian Phenotype Level 4 2024
Set type: genes associated with a phenotype
Resource: http://www.informatics.jax.org/

Genes (239):
Cnp, Napb, Kcnn2, Cacna1g, MORC2, Scyl1, Pmp22, Atp8a2, Skor2, Mapt, Camta1, Sptbn2, Myo15a, Tbp, Slc12a6, Qki, Vac14, Fzd4, Stub1, Pole4, Mpz, Camk4, Ndufs4, Drd2, Canx,
Myo5a, Snap25, Ercc1, Slc2a1, Sult4a1, Atxn7, Cbln1, Stk36, Cplx1, Plp1, Dnm1, Srrm3, Oxr1, Sptbn4, Dcc, Robo3, Sun1, Kif1a, Npc1, Polr3gl, Mecp2, Ppt2, Etv1, Slc9a6, Usp14,
Kcne1, Rab18, Cntnap1, Bdnf, Ntf3, Egr3, Micu1, Ctnna2, Mbp, Cacnb4, Slc4a2, Fgf14, Lama4, Aga, En1, Phyh, Prkcg, Cacna2d2, Atp7a, Lmx1a, Atcay, Bmi1, Stx1b, Fbxo41, Clcc1,
Ttl, Plxna2, Rnd3, Matr3, Shc1, Atp1a3, Kif14, Zfp423, Glb1, Clp1, Efnb3, Grin1, Acbd5, Sil1, Dock3, Psap, Myo9a, Msi1, Opa1, Zic1, Tubb4a, Coq8a, Ctsd, Tmem176b, Aifm1,
Csf1r, Ireb2, Hcn2, Bloc1s6, Trp53, Tpp1, Cacna1a, Mtmr9, Arsa, Scn8a, Lpin2, Gnptab, Mfsd2a, Eif2b4, Rora, Npc2, Atp2b2, THUMPD3-AS1, Wnt1, F3, Prkab1, Ifit2, Hydin, Gnaq, Cacng2,
Acp2, C9orf72, Kcnj6, Atp6v0a1, Camk2b, Cdkn2c, Notch3, Cers1, Kcna2, Rpl27a, Rhbdf1, Ninj1, Eif2b5, Atxn1, Scn1a, Galc, Arhgap10, Hmbs, Vipr1, Calb1, Glra1, Htra2, Adam22, Epb41l3, Slc9a1,
Cit, Hprt1, Map1b, Dao, Kcnma1, Ngfr, Prnp, Neurod1, Atp7b, Neurod4, Zfyve26, Abcd2, Slc19a2, Aspa, Jhy, Hexb, Epm2a, Selenop, Reln, Hsd17b4, Dab1, Plcb4, Uchl1, Slc6a1, Pitrm1,
Ttpa, Chp1, Scn1b, Pitpna, Sod2, Wdr81, Gnas, Myh10, Pcdh15, Pfdn5, Slc38a3, Clcn1, Synj1, Ugt8a, Syt2, Trim2, Zic4, Cln8, Atm, Map1a, Grm1, Dnajc5, Dst, Ankfy1, Runx3,
Ca8, Rreb1, Slc25a46, Adam23, Fuca1, Nfix, Slc12a2, Golga2, Nlk, Itpr1, Gfi1, Cstb, Itpa, Neurod2, Sptssb, Cdh23, Pla2g6, Aff1, Inpp4a, Smpd1, Tmco1, Grid2, Pex10, Slc7a10, E2f5,
Agtpbp1, Gal3st1, Ank3, Arcn1, Aars1, ZNF597, Ctsa, Kcna1, Cntn1, Bsn, Atf2, Inpp5a, Unc5c, Lama2

Set: Ataxia MP:0001393
